Organism: Mus musculus
Source: Gene Ontology annotations
Aspect: cellular component
Evidence codes: IBA biological aspect of ancestor; IDA direct assay; IEA electronic annotation; ISO sequence orthology

Genes annotated directly (4):
- Snupn (snurportin 1): part of, IEA; ISO
- Kpna2 (karyopherin subunit alpha 2): part of, IBA; ISO
- Mybbp1a (MYB binding protein (P160) 1a): part of, IDA PMID:12941609
- Kpnb1 (karyopherin subunit beta 1): part of, IEA; ISO

Genes annotated directly: part of, IBA; IEA; ISO (5):
- Kpna1 (karyopherin subunit alpha 1)
- Kpna4 (karyopherin subunit alpha 4)
- Kpna3 (karyopherin subunit alpha 3)
- Kpna6 (karyopherin subunit alpha 6)
- Kpna7 (karyopherin subunit alpha 7)

GO term: NLS-dependent protein nuclear import complex
A dimer consisting of an alpha and a beta-subunit that imports proteins with an NLS into the nucleus through a nuclear pore.
Identifier: GO:0042564
Parent terms: is a nucleocytoplasmic transport complex
